Need for Hormone replacement therapy (postmenopausal)
Homo sapiens, Enrichr library PheWeb 2019

Set type: genes mapped to variants associated with a trait
Resource: http://pheweb.sph.umich.edu/

Genes (25):
ZNF804A, RP11-865B13.1, SYT9, SHISA9, ADGRV1, TENT4A, CDCP2, FGF12, CDH12, GOLGA8J, MYT1, POMGNT2, CYRIA, CPEB2, LPIN1, ARID3A, B4GALNT2, PHEX, CARD18, GRIA4, LAD1, XIRP2, PROX1, LRP1B, MUC2
